pontocerebellar hypoplasia type 2B
Homo sapiens, GenCC gene-disease validity submissions

Identifier: MONDO:0012890

Genes (1):
- TSEN2 (tRNA splicing endonuclease subunit 2): strong (autosomal recessive, Labcorp Genetics (formerly Invitae)) PMID:18711368 PMID:20952379; strong (autosomal recessive, G2P); strong (autosomal recessive, PanelApp Australia) PMID:20952379 PMID:23562994
